# L-Arginine:Glycine Amidinotransferase Deficiency

Organism: Rattus norvegicus
Source: PathWhiz, Enrichment Map gene sets
Note: members projected from human orthologs

Genes (19):
- Arg1 (arginase 1)
- Asl (argininosuccinate lyase)
- Ass1 (argininosuccinate synthase 1)
- Ckb (creatine kinase B)
- Cps1 (carbamoyl-phosphate synthase 1)
- Dao (D-amino-acid oxidase)
- Eprs1 (glutamyl-prolyl-tRNA synthetase 1)
- Gamt (guanidinoacetate N-methyltransferase)
- Gatm (glycine amidinotransferase)
- Glud1 (glutamate dehydrogenase 1)
- Got1 (glutamic-oxaloacetic transaminase 1)
- Nos1 (nitric oxide synthase 1)
- Oat (ornithine aminotransferase)
- Otc (ornithine transcarbamylase)
- P4ha3 (prolyl 4-hydroxylase subunit alpha 3)
- Prodh1 (proline dehydrogenase 1)
- Pycr2 (pyrroline-5-carboxylate reductase 2)
- Rars2 (arginyl-tRNA synthetase 2, mitochondrial)
- Slc25a15 (solute carrier family 25 member 15)

Identifier: PW000483
